microRNA set: GO0006047 udp n acetylglucosamine metabolic process
Species: Mus musculus
Database: miEAA, miRWalk GO mature

microRNAs (3):
- mmu-miR-15a-5p
- mmu-miR-24-3p
- mmu-miR-26a-5p
